GO term: protein methylation
Species: Escherichia coli K-12
Database: Gene Ontology annotations
Description: The addition of a methyl group to a protein amino acid. A methyl group is derived from methane by the removal of a hydrogen atom.
Identifier: GO:0006479
Synonyms: protein amino acid methylation
Parent terms: is a protein alkylation; is a macromolecule methylation
Child terms with annotated genes: peptidyl-lysine methylation (1); peptidyl-glutamine methylation (2)
Aspect: biological process
Evidence codes: IMP mutant phenotype

Genes annotated directly (1):
- cheR (chemotaxis protein methyltransferase): acts upstream of or within, IMP PMID:365357; IMP PMID:6782079

Further genes annotated to more specific terms (3):
prmA, prmB, prmC
